Organism: Bos taurus
Source: Gene Ontology annotations
Aspect: biological process
Evidence codes: IBA biological aspect of ancestor; IDA direct assay; IEA electronic annotation; ISS sequence or structural similarity

Genes annotated directly (11):
- ADAM10 (ADAM metallopeptidase domain 10): involved in, IDA (has input APP) PMID:10097139
- ADAMTS2 (ADAM metallopeptidase with thrombospondin type 1 motif 2): involved in, IDA (has input UniProtKB:P05539) PMID:11408482
- AFG3L2 (AFG3 like matrix AAA peptidase subunit 2): involved in, ISS
- APH1A (aph-1 homolog A, gamma-secretase subunit): involved in, IEA; IBA
- ECE1 (endothelin converting enzyme 1): involved in, IDA PMID:7805846; ISS
- LONP2 (lon peptidase 2, peroxisomal): involved in, IBA; IEA
- NCSTN (nicastrin): involved in, IEA; IBA
- PARL (presenilin associated rhomboid like): involved in, ISS; IBA
- PMPCA: involved in, ISS; IEA
- PSEN1 (presenilin 1): involved in, IEA; ISS; IBA
- PSEN2 (presenilin 2): involved in, IEA; IBA

Genes annotated directly: involved in, IBA (43):
ATG4A, ATG4B, ATG4D, BACE1, BMP1, CASP1, CPD, CPE, CPN1, CPZ, ECE2, F7, KEL, LOC112443497, LOC112447768, LOC788394, MME, MMEL1, OVCH1, PCSK7, PHEX, PRSS27, PRSS44, PRSS48, PRSS50,
PRSS55, ST14, TLL1, TLL2, TMPRSS11A, TMPRSS11BNL, TMPRSS11C, TMPRSS11D, TMPRSS11E, TMPRSS11F, TMPRSS11G, TMPRSS12, TMPRSS15, TMPRSS3, TMPRSS4, TMPRSS6, TMPRSS7, TPSB2

Genes annotated directly: involved in, IEA (23):
- CASP3 (caspase 3)
- APH1B (aph-1 homolog B, gamma-secretase subunit)
- F12 (coagulation factor XII)
- OGT (O-linked N-acetylglucosamine (GlcNAc) transferase)
- ADAMTS3 (ADAM metallopeptidase with thrombospondin type 1 motif 3)
- FURIN (furin, paired basic amino acid cleaving enzyme)
- PCSK4 (proprotein convertase subtilisin/kexin type 4)
- PMPCB
- METAP2 (methionyl aminopeptidase 2)
- PCSK1 (proprotein convertase subtilisin/kexin type 1)
- CTSS (cathepsin S)
- ADAM17 (ADAM metallopeptidase domain 17)
- BTRC (beta-transducin repeat containing E3 ubiquitin protein ligase)
- PCSK6 (proprotein convertase subtilisin/kexin type 6)
- AFG3L1 (AFG3 like matrix AAA peptidase subunit 1)
- ADAM19 (ADAM metallopeptidase domain 19)
- CASP2 (caspase 2)
- SPCS2 (signal peptidase complex subunit 2)
- ASPRV1 (aspartic peptidase retroviral like 1)
- SEC11C (SEC11 homolog C, signal peptidase complex subunit)
- MMP16 (matrix metallopeptidase 16)
- SDE2 (SDE2 telomere maintenance homolog)
- TYSND1 (trypsin like peroxisomal matrix peptidase 1)

Shown not to apply (1):
- AEBP1 (AE binding protein 1): involved in, IBA

Further genes annotated to more specific terms (55):
ACE, LGMN, SCG5, STOML2, CTSV, MYRF, MMP14, CFD, PREP, SPG7, ACE3, CASP4, YIPF5, PISD, F11, IHH, OMA1, PCSK2, VSIR, PGK1, SHH, SPRTN, SLC30A8, PLAU, CASP6,
DHH, HGFAC, REN, GZMK, PCSK1N, PRCP, ENPEP, P4HB, MEP1A, F9, PLAUR, ZMPSTE24, MYRFL, CSTL1, CTSH, RCE1, HP, KLKB1, CORIN, ATP23, F3, PRSS12, YME1L1, CTSC, APOH,
PLAT, TMPRSS9, FGG, ACE2, ANPEP

GO term: protein processing
Any protein maturation process achieved by the cleavage of a peptide bond or bonds within a protein. Protein maturation is the process leading to the attainment of the full functional capacity of a protein.
Identifier: GO:0016485
Synonyms: protein maturation by peptide bond cleavage; protein maturation by peptide bond hydrolysis
Parent terms: is a proteolysis; is a protein maturation
Child terms with annotated genes: activation of plasma proteins involved in acute inflammatory response (1); vacuolar protein processing (1); protein autoprocessing (15); protein splicing (3); zymogen activation (23); mitochondrial protein processing (7); CAAX-box protein processing (2); signaling receptor ligand precursor processing (27)
